Organism: Rattus norvegicus
Source: miEAA, GO Annotations indirect mature

microRNAs (1):
rno-miR-21-5p

microRNA set: regulation of non-canonical Wnt signaling pathway (GO:2000050)
